Structure: vibrissa root sheath matrix
Species: Mus musculus
Database: Alliance of Genome Resources curated wild-type expression
Identifier: EMAPA:36482
Parent terms: part of vibrissa root sheath
Aspect: anatomical structure

Genes expressed here (5):
- Bnc2 (basonuclin zinc finger protein 2): (TS24, knock-in reporter) PMID:26923665
- Ctnnb1 (catenin beta 1): (TS24, immunohistochemistry) PMID:11731231; (TS28, immunohistochemistry) PMID:11731231
- Lhx2 (LIM homeobox protein 2): (TS27, immunohistochemistry) PMID:22115758; (TS26, immunohistochemistry) PMID:22115758; 1 more
- Mki67 (antigen identified by monoclonal antibody Ki 67): (TS28, immunohistochemistry) PMID:11731231; (TS24, immunohistochemistry) PMID:11731231
- Tgfb1 (transforming growth factor, beta 1): (TS24, RNA in situ) PMID:2015789
